# Myoepithelial carcinoma

Organism: Homo sapiens
Source: Enrichr library Rare Diseases AutoRIF ARCHS4 Predictions
Set type: genes associated with a disease
Resource: https://amp.pharm.mssm.edu/geneshot/

Genes (200):
ABCC1, ABL1, ACIN1, ACTN1, ACTN4, ADAM15, AKT1, AKT1S1, ANAPC2, ANKRD52, AP3D1, APH1A, ARFGAP1, ARHGAP35, ARHGEF11, ATXN2L, ATXN7L3, BAG6, BCAR1, BCL9L, BLTP2, CALR, CANT1, CAPN1, CAPNS1,
CARM1, CCAR2, CDC42BPB, CENPB, CEP170B, CERS2, CHD4, CHMP4B, CHPF2, CLPTM1, CLTC, CLUH, CNOT1, CNOT12, CNOT3, COL18A1, CTNNA1, CTNND1, CYFIP1, DAG1, DDB1, DHX37, DLST, DNM2, DOT1L,
DVL3, EEF2, EIF3B, EIF4G1, EIF4H, EPHB4, ERF, FAM120A, FBXL19, FLII, FLNA, FLNB, GAK, GANAB, GATAD2A, GCN1, GIPC1, GNB2, GPR107, GRINA, GTF3C1, HCFC1, HDGF, HDLBP, HIRA,
HNRNPL, HNRNPUL1, HTT, HUWE1, HYOU1, ILF3, INCENP, INF2, INPPL1, INTS1, ISY1-RAB43, JUP, KDM5C, KHNYN, KHSRP, LAMP1, LASP1, LMNB1, LMNB2, LRP5, LRRC59, LSR, MAPKAPK2, MGAT4B, MICALL1,
MINK1, MLEC, MMP14, MOGS, MYH9, MYO1C, MYO1E, NACC1, NCOR2, NDST1, NECTIN2, NELFB, NFE2L1, NHSL3, NIBAN2, NOMO1, NOP9, NUCB1, NUMA1, OGFR, P4HB, PCNX3, PES1, PHRF1, PIEZO1,
PKM, PKP3, PLCB3, PLXNB2, POLR2A, PRKCSH, PRPF19, PRPF8, PRR12, PRRC2A, PSMD3, PTBP1, PTPA, PTPN23, RAB35, RAD23B, RCC2, REXO1, RRBP1, SACK1H, SBNO2, SCAF1, SCRIB, SDC1, SDF4,
SEC16A, SEC61A1, SELENON, SEPTIN9, SERINC2, SH3PXD2B, SHC1, SLC39A7, SLC4A2, SLC7A1, SMARCD1, SMARCD2, SMG5, SNX33, SPINT1, SRCAP, SREBF2, SRRM2, ST14, STK24, STRN4, SUPT6H, SURF4, SYMPK, SZRD1,
TAF15, TAOK2, TBC1D9B, TJP2, TM9SF3, TMBIM1, TMEM63B, TNRC18, TPM4, TRAF7, TRIM28, TRRAP, TTYH3, U2AF2, UBA1, UBE2Z, UBP1, UBR4, UPF1, VAV2, VCP, WDR1, YKT6, ZC3H7B, ZDHHC5
